Set: Exanthema
Species: Homo sapiens
Database: Enrichr library PhenGenI Association 2021
Set type: genes mapped to variants associated with a trait
Resource: https://www.ncbi.nlm.nih.gov/gap/phegeni

Genes (40):
IFNA13, ZNF646P1, NPM1P42, PDE7A, NPM1P10, MIR548H4, CBLN2, GCATP1, TPT1P9, TRQ-TTG9-1, ABRA, MRPL42P4, BNC2, BRINP1, GFRA1, CCDC172, COTL1, HACE1, LINC00558, RPL31P5, CRAMP1, ADPGK-AS1, IFNA6, LINC03041, TNS3,
DNAJC5B, RMST, COX6B1P4, HDAC9, SUCLG2P4, EPHB1, LOC100506422, HMGB1P46, LOC101929660, NDUFV2, GTSCR1, RAB18, PTCHD3, SYT2, RPS4XP19
